GO term: apical junction assembly
Species: Rattus norvegicus
Database: Gene Ontology annotations
Description: The formation of an apical junction, a functional unit located near the cell apex at the points of contact between epithelial cells composed of the tight junction, the zonula adherens junction and the desmosomes, by the aggregation, arrangement and bonding together of its constituents.
Identifier: GO:0043297
Synonyms: apical junction complex assembly
Parent terms: is a cell-cell junction assembly
Child terms with annotated genes: zonula adherens assembly (2); bicellular tight junction assembly (34)
Aspect: biological process
Evidence codes: IBA biological aspect of ancestor; IEA electronic annotation; ISO sequence orthology; ISS sequence or structural similarity

Genes annotated directly (8):
- Cldn19 (claudin 19): acts upstream of or within, ISO | involved in, IBA
- Ctnna1 (catenin alpha 1): acts upstream of or within, ISO
- Fbf1 (Fas binding factor 1): involved in, IEA; ISO
- Pkn2 (protein kinase N2): involved in, ISS; ISO
- Rhoa (ras homolog family member A): involved in, ISS; ISO
- Rhoc (ras homolog family member C): involved in, ISO
- Vcl (vinculin): involved in, ISO
- Wdr1 (WD repeat domain 1): involved in, IEA; ISO

Further genes annotated to more specific terms (36):
Abi2, Actn4, Afdn, Arl2, Cdh1, Cdh5, Cgn, Cldn1, Cldn3, Cldn6, Ctnnb1, Dlg1, Dlg5, Ect2, Esam, Frmpd2, Grhl2, Itgb1, Marveld2, Marveld3, Micall2, Mpp7, Mtdh, Ocln, Pak2,
Pard3, Pdcd6ip, Pecam1, Pof1b, Rab13, Ramp2, Slc39a9, Srf, Tbcd, Tjp1, Wnt11
